GO term: fumarate metabolic process
Species: Dictyostelium discoideum
Database: Gene Ontology annotations
Description: The chemical reactions and pathways involving fumarate, the anion of trans-1,2-ethenedicarboxylic acid, the diastereoisomer of maleate. It is a key intermediate in metabolism and is formed in the TCA cycle from succinate and converted into malate.
Identifier: GO:0006106
Synonyms: fumarate metabolism
Parent terms: is a dicarboxylic acid metabolic process
Aspect: biological process
Evidence codes: IBA biological aspect of ancestor; IEA electronic annotation

Genes annotated directly (1):
- fumH (fumarate hydratase): involved in, IEA; IBA
